Organism: Homo sapiens
Source: Probes & Drugs

Targets (17):
- ALDH1A1 (aldehyde dehydrogenase 1 family member A1): biochemical pActivity 4.4
- PMP22 (peripheral myelin protein 22): biochemical pActivity 4.42
- CHRM1 (cholinergic receptor muscarinic 1): biochemical pActivity 4.75
- HTR1D (5-hydroxytryptamine receptor 1D): agonist; biochemical pActivity 7.9
- HTR1F (5-hydroxytryptamine receptor 1F): agonist; biochemical pActivity 5.8
- HTR2B (5-hydroxytryptamine receptor 2B): biochemical pActivity 6.3
- HTR2A (5-hydroxytryptamine receptor 2A): biochemical pActivity 6.29
- THRB (thyroid hormone receptor beta): biochemical pActivity 5.8
- KDM4E (lysine demethylase 4E): biochemical pActivity 4.4
- HTR1A (5-hydroxytryptamine receptor 1A): biochemical pActivity 9.7
- HTR1B (5-hydroxytryptamine receptor 1B): agonist; biochemical pActivity 7.4
- GLA (galactosidase alpha): biochemical pActivity 6.75
- HTR2C (5-hydroxytryptamine receptor 2C): biochemical pActivity 6.0
- CYP1A2 (cytochrome P450 family 1 subfamily A member 2): biochemical pActivity 4.8
- HSD17B10 (hydroxysteroid 17-beta dehydrogenase 10): biochemical pActivity 5.0
- CYP2D6 (cytochrome P450 family 2 subfamily D member 6 (gene/pseudogene)): biochemical pActivity 4.4
- HTR7 (5-hydroxytryptamine receptor 7): agonist; biochemical pActivity 8.3

Compound: dipropyl-5-CT
